# external side of cell outer membrane

Organism: Escherichia coli K-12
Source: Gene Ontology annotations
Aspect: cellular component
Evidence codes: IDA direct assay

The leaflet of the outer membrane that is opposite to the side that faces the periplasm of the cell, including any protein embedded in, attached to, or peripherally associated with it.

Genes annotated directly (1):
- yaiW (surface-exposed outer membrane lipoprotein): located in, IDA PMID:24214946

Identifier: GO:0031240
Synonyms: external leaflet of cell outer membrane
Parent terms: is a side of membrane; part of cell outer membrane
